Disease: parathyroid carcinoma
Species: Homo sapiens
Database: Alliance of Genome Resources disease annotations
Description: An endocrine gland cancer located in the parathyroid glands located in the neck.
Identifier: DOID:1540
Synonyms: carcinoma of parathyroid gland; malignant neoplasm of parathyroid gland; malignant neoplasm of the parathyroid; malignant tumor of parathyroid gland; neoplasm of parathyroid gland; parathyroid carcinomas
Parent terms: is a carcinoma; is a Parathyroid Cancer
Evidence codes: IAGP association of genotype and phenotype; IEA electronic annotation; IEP expression pattern

Associated genes (2):
- CDC73 (cell division cycle 73): marker, IEP PMID:27490759 | implicated, IAGP
- MT-ATP6 (mitochondrially encoded ATP synthase 6): implicated via orthology, IEA based on ATP6 (Sce)
